Phenotype: Renal phosphate wasting
Species: Homo sapiens
Database: Human Phenotype Ontology gene annotations
Description: High urine phosphate in the presence of hypophosphatemia.
Identifier: HP:0000117
Synonyms: Decreased renal tubular phosphate reabsorption; Decreased tubular maximum for phosphate reabsorption per glomerular filtration rate; Tubular phosphate reabsorption low
Parent terms: is a Abnormal urine phosphate concentration

Genes with this phenotype in their diseases (15):
- CLCN5 (Cl-/H+ antiporter 5): X-linked recessive hypophosphatemic rickets (OMIM:300554); Dent disease type 1 (OMIM:300009)
- CTNS (cystinosin, lysosomal cystine transporter): Juvenile nephropathic cystinosis (ORPHA:411634, occasional)
- CYP27B1 (cytochrome P450 family 27 subfamily B member 1): vitamin D-dependent rickets, type 1A (OMIM:264700, 1/1)
- DMP1 (dentin matrix acidic phosphoprotein 1): Autosomal recessive hypophosphatemic rickets (ORPHA:289176, very frequent)
- EHHADH (enoyl-CoA hydratase and 3-hydroxyacyl CoA dehydrogenase): Primary Fanconi renotubular syndrome (ORPHA:3337, very frequent)
- ENPP1 (ectonucleotide pyrophosphatase/phosphodiesterase 1): Autosomal recessive hypophosphatemic rickets (ORPHA:289176, very frequent)
- FGF23 (fibroblast growth factor 23): autosomal dominant hypophosphatemic rickets (OMIM:193100)
- GATM (glycine amidinotransferase): Primary Fanconi renotubular syndrome (ORPHA:3337, very frequent)
- GNAS (GNAS complex locus): McCune-Albright syndrome (ORPHA:562, occasional)
- INPPL1 (inositol polyphosphate phosphatase like 1): opsismodysplasia (OMIM:258480, 5/6)
- NDUFAF6 (NADH:ubiquinone oxidoreductase complex assembly factor 6): Primary Fanconi renotubular syndrome (ORPHA:3337, very frequent)
- NHERF1 (NHERF family PDZ scaffold protein 1): hypophosphatemic nephrolithiasis/osteoporosis 2 (OMIM:612287)
- PHEX (phosphate regulating endopeptidase X-linked): X-linked dominant hypophosphatemic rickets (OMIM:307800); X-linked hypophosphatemia (ORPHA:89936, very frequent)
- SLC34A1 (solute carrier family 34 member 1): hypercalcemia, infantile, 2 (OMIM:616963); hypophosphatemic nephrolithiasis/osteoporosis 1 (OMIM:612286); Fanconi renotubular syndrome 2 (OMIM:613388, 2/2); 1 more
- SLC34A3 (solute carrier family 34 member 3): hereditary hypophosphatemic rickets with hypercalciuria (OMIM:241530, 4/4)
